Organism: Canis lupus familiaris
Source: Gene Ontology annotations
Aspect: cellular component
Evidence codes: IBA biological aspect of ancestor; IEA electronic annotation

Genes annotated directly (1):
- RAMAC (RNA guanine-7 methyltransferase activating subunit): part of, IEA; IBA

GO term: mRNA capping enzyme complex
A protein complex that consists of an RNA 5' triphosphatase and a guanyl transferase (Cet1p and Ceg1p in S. cerevisiae; Pct1 and Ceg1 in S. pombe) and is involved in mRNA capping.
Identifier: GO:0031533
Parent terms: is a nuclear protein-containing complex
